# MP_ABNORMAL_THYMUS_CORTICOMEDULLARY_BOUNDARY_MORPHOLOGY

Organism: Mus musculus
Source: MSigDB 2026.2.Mm, Mammalian Phenotype Ontology

any structural anomaly of the dense region demarcating the thymus medulla from the surrounding cortex that is characterized by numerous blood vessels (predominantly arterioles) with some perivascular connective tissue, mature and immature T lymphocytes, dendritic cells, variable numbers of perivascular B-lymphocytes and plasma cells; site of entry of bone marrow stem cells and exit of mature, functional T cells

Members (16):
Bcl11b Cacnb4 Ctsl Jak3 Lama2 Lrrc8a Map3k14 Ncaph2 Nfkb2 Pip Prkdc Rassf5 Recql4 Runx1 Socs1 Zmpste24

Exact source: MP:0009543
